microRNA set: NONHSAG053670
Species: Homo sapiens
Database: miEAA, NPInter precursor

microRNAs (1):
hsa-mir-150
